A4-Fuk
Homo sapiens, Harmonizome dataset Sanger Dependency Map Cancer Cell Line Proteomics

Link: https://cellmodelpassports.sanger.ac.uk/passports/SIDM00502
Set type: cell line
Association: gene-cell line associations by differential expression of genes across cell lines
Measurement: protein expression by mass spectrometry

Higher abundance (98):
POLD2, SHMT2, AGK, CORO7, PIH1D1, SMG8, CD38, ISG20, RPAP3, PCNP, CDK9, RNF126, H2AC3P, IMPDH2, CTSS, SRPK2, SUB1, NOM1, CD320, TMA7, IRF4, LARP4, STAT6, LZTFL1, MPRIP,
PABPC4, ALDH16A1, PVOP2, JSRP1, PA2G4, PPHLN1, PRPS1, USP19, KRAS, MCL1, RUVBL1, ISYNA1, DUT, BUD31, IGBP1, GRWD1, ARIH2, THOP1, TXNDC5, UBE3C, RUVBL2, TARS2, PABPC3, POLE4, DDX23,
DIS3, KIF2A, CNPY2, BRINP2, DNAJC1, SUPT4H1, LAMA3, M6PR, TOMM34, POLR2F, ATP13A1, LSM7, PRKAR1B, TRIM72, TIMM13, RPRD2, POLR2H, ABAT, PTPRF, ITM2C, FKBP11, PRPF3, IMPDH1, SF3B2, AGA,
ADSL, CALCOCO1, RBM6, MEA1, SGTA, SMAD5, REEP4, ANP32E, ZNF622, SLC38A10, PRPF4, MCM7, LIMD1, DEF6, CYP24A1, SNX18, UBR5, CMAS, MCM2, UBAP2, RANGAP1, ADGB, UBP1

Lower abundance (97):
ARHGEF40, GET4, TGOLN2, ALDH4A1, IBA57, SIDT1, PDE4DIP, ITGAV, VMA21, WASF2, CSNK2A1, ITGA5, DOCK6, TSC2, NEBL, HACL2, MOV10, RUNX1, C4A, GNB3, GOSR1, PTPN7, ITK, UBAC2, AKAP6,
SYNJ2BP, ERN2, RAB39A, DDX59, MIB1, MTA3, DCAKD, DPYSL5, CMC1, MTMR12, HMGB3, RAB15, DYNC1LI2, LOC105371061, TPBG, ARL1, PPP1R9B, ATL3, RELB, EPSTI1, DCDC2, HSDL2, HLA-DPA1, TMTC3, WRN,
CCNL2, RIOK1, SCCPDH, JCAD, MFN2, VWA5B2, TMEM238, RARS2, ZZZ3, HK1, TRPM4, OPA3, UTRN, RAB6A, DEK, ERI1, MED1, DDC, RAB33B, RHOT1, TAF13, IPO9, CYB5R3, AXL, LRP8,
ACTA1, ACOT8, FBXO2, RNASEL, YES1, NYX, PLS3, COL12A1, TACC1, EPN2, SIRT3, BPHL, SYNE2, ATP6AP2, ALDH2, MFF, CASK, MECP2, TLK1, CACUL1, DHRS13, HINT3
